regulation of cellular hyperosmotic salinity response (GO:1900069)
Homo sapiens, miEAA, GO Annotations indirect mature

microRNAs (78):
hsa-miR-520f-5p, hsa-miR-1827, hsa-miR-193b-3p, hsa-miR-373-3p, hsa-miR-4701-3p, hsa-miR-3151-5p, hsa-miR-92a-3p, hsa-miR-595, hsa-miR-6808-5p, hsa-miR-484, hsa-miR-6742-3p, hsa-miR-4709-3p, hsa-miR-4325, hsa-miR-766-3p, hsa-miR-6746-5p, hsa-miR-367-3p, hsa-miR-542-3p, hsa-miR-4522, hsa-miR-4270, hsa-miR-335-5p, hsa-miR-30c-2-3p, hsa-miR-7846-3p, hsa-miR-93-3p, hsa-miR-4793-3p, hsa-miR-6878-5p,
hsa-miR-6720-5p, hsa-miR-6077, hsa-miR-30c-1-3p, hsa-miR-6731-5p, hsa-miR-6512-3p, hsa-miR-363-3p, hsa-miR-1-3p, hsa-miR-3611, hsa-miR-4742-3p, hsa-miR-6742-5p, hsa-miR-4722-5p, hsa-miR-92b-3p, hsa-miR-508-5p, hsa-miR-6771-5p, hsa-miR-122-3p, hsa-miR-6849-3p, hsa-miR-6722-3p, hsa-miR-940, hsa-miR-4472, hsa-miR-6754-5p, hsa-miR-6771-3p, hsa-miR-877-5p, hsa-miR-573, hsa-miR-877-3p, hsa-miR-6796-5p,
hsa-miR-4441, hsa-miR-6788-5p, hsa-miR-3616-5p, hsa-miR-6857-5p, hsa-miR-331-3p, hsa-miR-661, hsa-miR-3675-3p, hsa-miR-32-5p, hsa-miR-6893-5p, hsa-miR-4447, hsa-miR-1272, hsa-miR-25-3p, hsa-miR-7-5p, hsa-miR-4524a-3p, hsa-miR-8085, hsa-miR-6736-5p, hsa-miR-4795-5p, hsa-miR-1909-3p, hsa-miR-7703, hsa-miR-3192-5p, hsa-miR-3664-5p, hsa-miR-6776-5p, hsa-miR-6840-3p, hsa-miR-491-5p, hsa-miR-4293,
hsa-miR-1262, hsa-miR-26b-5p, hsa-miR-4450
